# BRISC complex

Organism: Xenopus tropicalis
Source: Gene Ontology annotations
Aspect: cellular component
Evidence codes: IBA biological aspect of ancestor; IEA electronic annotation; ISS sequence or structural similarity

A protein complex that contains the FAM175B/ABRO1, BRCC3/BRCC36, BRE/BRCC45 and MERIT40/NBA1 proteins, and specifically cleaves K63-linked polyubiquitin chains.

Genes annotated directly (6):
- brcc3 (BRCA1/BRCA2-containing complex subunit 3): part of, IEA; ISS; IBA
- babam2 (BRISC and BRCA1 A complex member 2): part of, IEA; ISS
- mpnd (MPN domain containing): part of, IBA
- abraxas2 (abraxas 2, BRISC complex subunit): part of, ISS
- mysm1 (Myb like, SWIRM and MPN domains 1): part of, IBA
- babam1 (BRISC and BRCA1 A complex member 1): part of, IEA; ISS

Identifier: GO:0070552
Parent terms: is a nuclear protein-containing complex
